Organism: Homo sapiens
Source: Enrichr library Rare Diseases GeneRIF Gene Lists
Set type: genes associated with a disease
Resource: https://www.ncbi.nlm.nih.gov/gene/about-generif

Genes (40):
BRCA1, CREG1, FOXM1, AHR, LATS1, STK11, IRF7, CDKN1A, XPC, AHSA1, CHEK2, TP53, IDH1, CYP19A1, MSH4, RECQL4, POT1, BRCA2, BAX, CAV1, RB1, MIR605, PLAAT3, HSP90AA1, VRK1,
PTEN, DLL4, IRF5, ERBB2, CASP9, TP73, PALB2, POLG, BRD7, MDM2, CDKN2A, PKM, BARD1, TP63, EPCAM

Gene list: Li Fraumeni syndrome
